tunica albuginea
Homo sapiens, miEAA, TissueAtlas mature

microRNAs (878):
hsa-let-7a-3p, hsa-let-7a-5p, hsa-let-7b-3p, hsa-let-7b-5p, hsa-let-7c-5p, hsa-let-7d-3p, hsa-let-7d-5p, hsa-let-7e-3p, hsa-let-7e-5p, hsa-let-7f-1-3p, hsa-let-7f-2-3p, hsa-let-7f-5p, hsa-let-7g-5p, hsa-let-7i-5p, hsa-miR-1-3p, hsa-miR-100-5p, hsa-miR-101-3p, hsa-miR-101-5p, hsa-miR-103a-3p, hsa-miR-106b-5p, hsa-miR-107, hsa-miR-10a-5p, hsa-miR-10b-3p, hsa-miR-10b-5p, hsa-miR-1179,
hsa-miR-1180-3p, hsa-miR-1181, hsa-miR-1182, hsa-miR-1183, hsa-miR-1185-1-3p, hsa-miR-1185-2-3p, hsa-miR-1185-5p, hsa-miR-1202, hsa-miR-1207-5p, hsa-miR-1208, hsa-miR-1224-5p, hsa-miR-1225-5p, hsa-miR-1226-5p, hsa-miR-1227-5p, hsa-miR-1228-3p, hsa-miR-1229-5p, hsa-miR-122b-3p, hsa-miR-1233-5p, hsa-miR-1234-3p, hsa-miR-1236-3p, hsa-miR-1236-5p, hsa-miR-1237-3p, hsa-miR-1237-5p, hsa-miR-1238-3p, hsa-miR-1238-5p,
hsa-miR-1246, hsa-miR-1247-3p, hsa-miR-1249-3p, hsa-miR-1250-5p, hsa-miR-1255b-2-3p, hsa-miR-125a-3p, hsa-miR-125a-5p, hsa-miR-125b-1-3p, hsa-miR-125b-2-3p, hsa-miR-125b-5p, hsa-miR-126-3p, hsa-miR-126-5p, hsa-miR-1260a, hsa-miR-1260b, hsa-miR-1264, hsa-miR-1267, hsa-miR-1268a, hsa-miR-1268b, hsa-miR-127-3p, hsa-miR-1275, hsa-miR-1279, hsa-miR-128-3p, hsa-miR-1281, hsa-miR-1282, hsa-miR-1285-3p,
hsa-miR-1285-5p, hsa-miR-1288-3p, hsa-miR-129-1-3p, hsa-miR-129-2-3p, hsa-miR-129-5p, hsa-miR-1290, hsa-miR-1294, hsa-miR-1299, hsa-miR-1303, hsa-miR-1304-3p, hsa-miR-1305, hsa-miR-1306-3p, hsa-miR-1307-5p, hsa-miR-130a-3p, hsa-miR-130b-3p, hsa-miR-130b-5p, hsa-miR-132-3p, hsa-miR-132-5p, hsa-miR-1321, hsa-miR-1323, hsa-miR-133a-3p, hsa-miR-133b, hsa-miR-134-5p, hsa-miR-135a-3p, hsa-miR-135a-5p,
hsa-miR-135b-5p, hsa-miR-136-3p, hsa-miR-136-5p, hsa-miR-139-3p, hsa-miR-139-5p, hsa-miR-140-3p, hsa-miR-140-5p, hsa-miR-141-3p, hsa-miR-142-3p, hsa-miR-142-5p, hsa-miR-143-3p, hsa-miR-143-5p, hsa-miR-144-3p, hsa-miR-144-5p, hsa-miR-145-3p, hsa-miR-145-5p, hsa-miR-1469, hsa-miR-146a-5p, hsa-miR-146b-5p, hsa-miR-1470, hsa-miR-1471, hsa-miR-148a-3p, hsa-miR-148b-3p, hsa-miR-149-3p, hsa-miR-149-5p,
hsa-miR-150-3p, hsa-miR-150-5p, hsa-miR-151a-3p, hsa-miR-151a-5p, hsa-miR-151b, hsa-miR-152-3p, hsa-miR-1539, hsa-miR-154-3p, hsa-miR-154-5p, hsa-miR-155-5p, hsa-miR-1587, hsa-miR-15a-5p, hsa-miR-15b-3p, hsa-miR-15b-5p, hsa-miR-16-2-3p, hsa-miR-16-5p, hsa-miR-17-3p, hsa-miR-17-5p, hsa-miR-181a-3p, hsa-miR-181a-5p, hsa-miR-181b-5p, hsa-miR-181c-5p, hsa-miR-181d-5p, hsa-miR-1825, hsa-miR-184,
hsa-miR-186-3p, hsa-miR-186-5p, hsa-miR-187-5p, hsa-miR-188-5p, hsa-miR-18b-3p, hsa-miR-1909-5p, hsa-miR-190a-5p, hsa-miR-191-3p, hsa-miR-1911-5p, hsa-miR-1914-3p, hsa-miR-1915-3p, hsa-miR-1915-5p, hsa-miR-192-5p, hsa-miR-193a-3p, hsa-miR-193a-5p, hsa-miR-193b-3p, hsa-miR-193b-5p, hsa-miR-194-5p, hsa-miR-195-3p, hsa-miR-195-5p, hsa-miR-196a-5p, hsa-miR-196b-5p, hsa-miR-197-3p, hsa-miR-197-5p, hsa-miR-1972,
hsa-miR-1973, hsa-miR-1976, hsa-miR-198, hsa-miR-199a-3p, hsa-miR-199a-5p, hsa-miR-199b-5p, hsa-miR-19a-3p, hsa-miR-19b-3p, hsa-miR-200a-3p, hsa-miR-200b-3p, hsa-miR-200c-3p, hsa-miR-202-3p, hsa-miR-202-5p, hsa-miR-204-5p, hsa-miR-205-5p, hsa-miR-2053, hsa-miR-206, hsa-miR-20a-3p, hsa-miR-20a-5p, hsa-miR-20b-5p, hsa-miR-21-3p, hsa-miR-21-5p, hsa-miR-210-3p, hsa-miR-211-3p, hsa-miR-211-5p,
hsa-miR-2116-3p, hsa-miR-212-3p, hsa-miR-214-3p, hsa-miR-214-5p, hsa-miR-215-5p, hsa-miR-218-5p, hsa-miR-219a-5p, hsa-miR-22-3p, hsa-miR-22-5p, hsa-miR-221-3p, hsa-miR-222-3p, hsa-miR-223-3p, hsa-miR-2276-3p, hsa-miR-2278, hsa-miR-2392, hsa-miR-23a-3p, hsa-miR-23b-3p, hsa-miR-23b-5p, hsa-miR-23c, hsa-miR-24-1-5p, hsa-miR-24-3p, hsa-miR-2467-3p, hsa-miR-25-3p, hsa-miR-26a-2-3p, hsa-miR-26a-5p,
hsa-miR-26b-3p, hsa-miR-26b-5p, hsa-miR-27a-3p, hsa-miR-27b-3p, hsa-miR-27b-5p, hsa-miR-28-3p, hsa-miR-28-5p, hsa-miR-2861, hsa-miR-296-5p, hsa-miR-299-3p, hsa-miR-299-5p, hsa-miR-29a-3p, hsa-miR-29a-5p, hsa-miR-29b-1-5p, hsa-miR-29b-3p, hsa-miR-29c-3p, hsa-miR-29c-5p, hsa-miR-301a-3p, hsa-miR-302a-3p, hsa-miR-302c-3p, hsa-miR-30a-3p, hsa-miR-30a-5p, hsa-miR-30b-3p, hsa-miR-30b-5p, hsa-miR-30c-1-3p,
hsa-miR-30c-2-3p, hsa-miR-30c-5p, hsa-miR-30d-5p, hsa-miR-30e-3p, hsa-miR-30e-5p, hsa-miR-3120-3p, hsa-miR-3121-3p, hsa-miR-3121-5p, hsa-miR-3125, hsa-miR-3127-5p, hsa-miR-3129-3p, hsa-miR-3131, hsa-miR-3132, hsa-miR-3135b, hsa-miR-3137, hsa-miR-3138, hsa-miR-3141, hsa-miR-3144-3p, hsa-miR-3147, hsa-miR-3148, hsa-miR-3149, hsa-miR-3150b-5p, hsa-miR-3154, hsa-miR-3155b, hsa-miR-3156-5p,
hsa-miR-3158-5p, hsa-miR-3161, hsa-miR-3162-3p, hsa-miR-3162-5p, hsa-miR-3171, hsa-miR-3173-3p, hsa-miR-3173-5p, hsa-miR-3174, hsa-miR-3176, hsa-miR-3177-3p, hsa-miR-3180-3p, hsa-miR-3180-5p, hsa-miR-3184-3p, hsa-miR-3185, hsa-miR-3187-3p, hsa-miR-3188, hsa-miR-3189-5p, hsa-miR-3190-3p, hsa-miR-3190-5p, hsa-miR-3194-5p, hsa-miR-3195, hsa-miR-3196, hsa-miR-3198, hsa-miR-32-3p, hsa-miR-3202,
hsa-miR-320a-3p, hsa-miR-320b, hsa-miR-320c, hsa-miR-320d, hsa-miR-320e, hsa-miR-324-3p, hsa-miR-324-5p, hsa-miR-328-3p, hsa-miR-329-3p, hsa-miR-331-3p, hsa-miR-335-3p, hsa-miR-337-3p, hsa-miR-337-5p, hsa-miR-338-3p, hsa-miR-33a-5p, hsa-miR-33b-3p, hsa-miR-33b-5p, hsa-miR-340-3p, hsa-miR-340-5p, hsa-miR-342-3p, hsa-miR-342-5p, hsa-miR-345-3p, hsa-miR-34a-5p, hsa-miR-34b-5p, hsa-miR-3605-3p,
hsa-miR-3605-5p, hsa-miR-3606-3p, hsa-miR-361-3p, hsa-miR-361-5p, hsa-miR-3610, hsa-miR-3613-5p, hsa-miR-3614-5p, hsa-miR-3617-3p, hsa-miR-3617-5p, hsa-miR-362-3p, hsa-miR-362-5p, hsa-miR-3620-3p, hsa-miR-3620-5p, hsa-miR-3621, hsa-miR-3622b-5p, hsa-miR-3646, hsa-miR-3648, hsa-miR-3651, hsa-miR-3652, hsa-miR-3654, hsa-miR-3659, hsa-miR-365a-3p, hsa-miR-365a-5p, hsa-miR-3660, hsa-miR-3663-3p,
hsa-miR-3665, hsa-miR-3667-5p, hsa-miR-3675-3p, hsa-miR-3677-3p, hsa-miR-3679-3p, hsa-miR-3679-5p, hsa-miR-3680-3p, hsa-miR-3682-3p, hsa-miR-3682-5p, hsa-miR-3689a-5p, hsa-miR-3689f, hsa-miR-369-3p, hsa-miR-369-5p, hsa-miR-3713, hsa-miR-371a-5p, hsa-miR-371b-5p, hsa-miR-373-3p, hsa-miR-373-5p, hsa-miR-374a-5p, hsa-miR-374b-3p, hsa-miR-374b-5p, hsa-miR-374c-3p, hsa-miR-376a-2-5p, hsa-miR-376a-3p, hsa-miR-376a-5p,
hsa-miR-376b-3p, hsa-miR-376b-5p, hsa-miR-376c-3p, hsa-miR-376c-5p, hsa-miR-377-3p, hsa-miR-377-5p, hsa-miR-378a-3p, hsa-miR-378b, hsa-miR-378d, hsa-miR-378e, hsa-miR-378f, hsa-miR-378g, hsa-miR-378i, hsa-miR-378j, hsa-miR-379-5p, hsa-miR-381-3p, hsa-miR-382-5p, hsa-miR-383-5p, hsa-miR-3907, hsa-miR-3911, hsa-miR-3917, hsa-miR-3920, hsa-miR-3922-3p, hsa-miR-3923, hsa-miR-3925-3p,
hsa-miR-3926, hsa-miR-3934-3p, hsa-miR-3934-5p, hsa-miR-3935, hsa-miR-3937, hsa-miR-3938, hsa-miR-3940-3p, hsa-miR-3940-5p, hsa-miR-3945, hsa-miR-3960, hsa-miR-409-3p, hsa-miR-409-5p, hsa-miR-410-3p, hsa-miR-422a, hsa-miR-423-5p, hsa-miR-424-3p, hsa-miR-424-5p, hsa-miR-425-3p, hsa-miR-425-5p, hsa-miR-4251, hsa-miR-4253, hsa-miR-4257, hsa-miR-4259, hsa-miR-4261, hsa-miR-4269,
hsa-miR-4270, hsa-miR-4271, hsa-miR-4274, hsa-miR-4281, hsa-miR-4282, hsa-miR-4284, hsa-miR-4286, hsa-miR-4290, hsa-miR-4291, hsa-miR-4294, hsa-miR-4298, hsa-miR-4299, hsa-miR-4300, hsa-miR-4306, hsa-miR-4307, hsa-miR-4310, hsa-miR-4312, hsa-miR-4313, hsa-miR-4314, hsa-miR-4317, hsa-miR-432-5p, hsa-miR-4322, hsa-miR-4323, hsa-miR-4324, hsa-miR-4327,
hsa-miR-4328, hsa-miR-4421, hsa-miR-4423-5p, hsa-miR-4428, hsa-miR-4429, hsa-miR-4430, hsa-miR-4433a-3p, hsa-miR-4433a-5p, hsa-miR-4436b-3p, hsa-miR-4436b-5p, hsa-miR-4441, hsa-miR-4442, hsa-miR-4443, hsa-miR-4444, hsa-miR-4447, hsa-miR-4450, hsa-miR-4451, hsa-miR-4455, hsa-miR-4456, hsa-miR-4458, hsa-miR-4460, hsa-miR-4462, hsa-miR-4463, hsa-miR-4465, hsa-miR-4466,
hsa-miR-4470, hsa-miR-4472, hsa-miR-4476, hsa-miR-4478, hsa-miR-4481, hsa-miR-4483, hsa-miR-4484, hsa-miR-4485-3p, hsa-miR-4486, hsa-miR-4487, hsa-miR-4488, hsa-miR-4493, hsa-miR-4494, hsa-miR-4496, hsa-miR-4497, hsa-miR-4499, hsa-miR-449a, hsa-miR-449b-3p, hsa-miR-4505, hsa-miR-4506, hsa-miR-4507, hsa-miR-4508, hsa-miR-450a-5p, hsa-miR-4511, hsa-miR-4513,
hsa-miR-4514, hsa-miR-4515, hsa-miR-4516, hsa-miR-451a, hsa-miR-452-5p, hsa-miR-4530, hsa-miR-4531, hsa-miR-4534, hsa-miR-4535, hsa-miR-4538, hsa-miR-4539, hsa-miR-454-5p, hsa-miR-455-5p, hsa-miR-4632-5p, hsa-miR-4634, hsa-miR-4636, hsa-miR-4638-5p, hsa-miR-4639-3p, hsa-miR-4640-3p, hsa-miR-4640-5p, hsa-miR-4642, hsa-miR-4644, hsa-miR-4645-3p, hsa-miR-4646-3p, hsa-miR-4646-5p,
hsa-miR-4647, hsa-miR-4648, hsa-miR-4649-3p, hsa-miR-4650-5p, hsa-miR-4651, hsa-miR-4652-3p, hsa-miR-4653-3p, hsa-miR-4655-3p, hsa-miR-4655-5p, hsa-miR-4656, hsa-miR-4657, hsa-miR-4659a-3p, hsa-miR-4660, hsa-miR-4664-3p, hsa-miR-4665-3p, hsa-miR-4665-5p, hsa-miR-4666b, hsa-miR-4667-3p, hsa-miR-4667-5p, hsa-miR-4668-3p, hsa-miR-4668-5p, hsa-miR-4669, hsa-miR-4672, hsa-miR-4673, hsa-miR-4674,
hsa-miR-4685-5p, hsa-miR-4687-3p, hsa-miR-4688, hsa-miR-4689, hsa-miR-4690-5p, hsa-miR-4694-5p, hsa-miR-4695-5p, hsa-miR-4697-3p, hsa-miR-4697-5p, hsa-miR-4698, hsa-miR-4699-3p, hsa-miR-4700-3p, hsa-miR-4701-3p, hsa-miR-4701-5p, hsa-miR-4707-5p, hsa-miR-4710, hsa-miR-4712-5p, hsa-miR-4713-3p, hsa-miR-4714-5p, hsa-miR-4716-3p, hsa-miR-4716-5p, hsa-miR-4721, hsa-miR-4725-3p, hsa-miR-4725-5p, hsa-miR-4726-5p,
hsa-miR-4728-3p, hsa-miR-4728-5p, hsa-miR-4731-3p, hsa-miR-4732-5p, hsa-miR-4734, hsa-miR-4738-3p, hsa-miR-4739, hsa-miR-4740-5p, hsa-miR-4741, hsa-miR-4743-5p, hsa-miR-4745-5p, hsa-miR-4746-3p, hsa-miR-4748, hsa-miR-4749-3p, hsa-miR-4749-5p, hsa-miR-4750-5p, hsa-miR-4753-3p, hsa-miR-4753-5p, hsa-miR-4755-3p, hsa-miR-4756-3p, hsa-miR-4758-3p, hsa-miR-4758-5p, hsa-miR-4763-3p, hsa-miR-4767, hsa-miR-4768-3p,
hsa-miR-4769-3p, hsa-miR-4769-5p, hsa-miR-4770, hsa-miR-4775, hsa-miR-4776-5p, hsa-miR-4778-5p, hsa-miR-4784, hsa-miR-4785, hsa-miR-4786-3p, hsa-miR-4787-3p, hsa-miR-4787-5p, hsa-miR-4788, hsa-miR-4793-3p, hsa-miR-4793-5p, hsa-miR-4796-5p, hsa-miR-4800-5p, hsa-miR-483-3p, hsa-miR-483-5p, hsa-miR-484, hsa-miR-485-3p, hsa-miR-486-5p, hsa-miR-487b-3p, hsa-miR-488-3p, hsa-miR-490-5p, hsa-miR-491-3p,
hsa-miR-492, hsa-miR-493-3p, hsa-miR-494-3p, hsa-miR-495-3p, hsa-miR-497-5p, hsa-miR-498-5p, hsa-miR-499a-5p, hsa-miR-5001-5p, hsa-miR-5003-3p, hsa-miR-5006-5p, hsa-miR-5007-5p, hsa-miR-5008-3p, hsa-miR-5008-5p, hsa-miR-500a-3p, hsa-miR-500a-5p, hsa-miR-500b-5p, hsa-miR-501-3p, hsa-miR-501-5p, hsa-miR-5010-3p, hsa-miR-5010-5p, hsa-miR-502-3p, hsa-miR-502-5p, hsa-miR-503-5p, hsa-miR-505-3p, hsa-miR-506-3p,
hsa-miR-507, hsa-miR-508-3p, hsa-miR-508-5p, hsa-miR-5088-5p, hsa-miR-509-3-5p, hsa-miR-509-3p, hsa-miR-509-5p, hsa-miR-5090, hsa-miR-510-5p, hsa-miR-5100, hsa-miR-512-3p, hsa-miR-513a-3p, hsa-miR-513a-5p, hsa-miR-513b-5p, hsa-miR-513c-3p, hsa-miR-513c-5p, hsa-miR-514a-3p, hsa-miR-514a-5p, hsa-miR-514b-3p, hsa-miR-514b-5p, hsa-miR-515-3p, hsa-miR-516a-5p, hsa-miR-516b-5p, hsa-miR-517c-3p, hsa-miR-5189-5p,
hsa-miR-518a-3p, hsa-miR-518c-5p, hsa-miR-518d-3p, hsa-miR-5190, hsa-miR-5194, hsa-miR-5195-3p, hsa-miR-5195-5p, hsa-miR-5196-5p, hsa-miR-519d-3p, hsa-miR-519e-3p, hsa-miR-519e-5p, hsa-miR-520a-3p, hsa-miR-520b-3p, hsa-miR-520c-3p, hsa-miR-520d-3p, hsa-miR-520e-3p, hsa-miR-520f-3p, hsa-miR-520g-3p, hsa-miR-520h, hsa-miR-521, hsa-miR-522-3p, hsa-miR-526b-3p, hsa-miR-526b-5p, hsa-miR-532-3p, hsa-miR-532-5p,
hsa-miR-539-3p, hsa-miR-539-5p, hsa-miR-542-3p, hsa-miR-542-5p, hsa-miR-543, hsa-miR-545-3p, hsa-miR-548a-3p, hsa-miR-548a-5p, hsa-miR-548aa, hsa-miR-548ae-3p, hsa-miR-548ag, hsa-miR-548ai, hsa-miR-548aj-3p, hsa-miR-548aj-5p, hsa-miR-548am-5p, hsa-miR-548ap-3p, hsa-miR-548ap-5p, hsa-miR-548aq-5p, hsa-miR-548az-5p, hsa-miR-548b-3p, hsa-miR-548c-3p, hsa-miR-548d-3p, hsa-miR-548d-5p, hsa-miR-548f-3p, hsa-miR-548g-3p,
hsa-miR-548m, hsa-miR-548n, hsa-miR-548q, hsa-miR-548t-5p, hsa-miR-548w, hsa-miR-548x-3p, hsa-miR-548y, hsa-miR-550a-3-5p, hsa-miR-550a-5p, hsa-miR-551b-3p, hsa-miR-551b-5p, hsa-miR-556-3p, hsa-miR-557, hsa-miR-5580-3p, hsa-miR-5581-5p, hsa-miR-5583-5p, hsa-miR-5584-5p, hsa-miR-5585-3p, hsa-miR-5587-5p, hsa-miR-561-5p, hsa-miR-563, hsa-miR-564, hsa-miR-5681b, hsa-miR-5684, hsa-miR-5696,
hsa-miR-570-3p, hsa-miR-5700, hsa-miR-5701, hsa-miR-5703, hsa-miR-5708, hsa-miR-572, hsa-miR-5739, hsa-miR-574-3p, hsa-miR-574-5p, hsa-miR-575, hsa-miR-576-5p, hsa-miR-5787, hsa-miR-582-5p, hsa-miR-583, hsa-miR-584-5p, hsa-miR-590-5p, hsa-miR-595, hsa-miR-601, hsa-miR-602, hsa-miR-605-5p, hsa-miR-6068, hsa-miR-6069, hsa-miR-6073, hsa-miR-6074, hsa-miR-6075,
hsa-miR-6076, hsa-miR-6083, hsa-miR-6084, hsa-miR-6085, hsa-miR-6086, hsa-miR-6088, hsa-miR-6089, hsa-miR-609, hsa-miR-6090, hsa-miR-610, hsa-miR-6124, hsa-miR-6125, hsa-miR-6126, hsa-miR-6127, hsa-miR-6129, hsa-miR-613, hsa-miR-6131, hsa-miR-6132, hsa-miR-6133, hsa-miR-614, hsa-miR-615-3p, hsa-miR-6165, hsa-miR-617, hsa-miR-622, hsa-miR-623,
hsa-miR-625-3p, hsa-miR-628-5p, hsa-miR-629-3p, hsa-miR-630, hsa-miR-631, hsa-miR-634, hsa-miR-636, hsa-miR-638, hsa-miR-642a-3p, hsa-miR-642b-3p, hsa-miR-6507-3p, hsa-miR-6507-5p, hsa-miR-6508-5p, hsa-miR-6509-5p, hsa-miR-6510-5p, hsa-miR-6511a-5p, hsa-miR-6511b-3p, hsa-miR-6511b-5p, hsa-miR-6512-5p, hsa-miR-6513-3p, hsa-miR-6515-3p, hsa-miR-652-5p, hsa-miR-654-3p, hsa-miR-654-5p, hsa-miR-655-3p,
hsa-miR-659-3p, hsa-miR-660-3p, hsa-miR-660-5p, hsa-miR-662, hsa-miR-663a, hsa-miR-664a-3p, hsa-miR-664b-3p, hsa-miR-664b-5p, hsa-miR-665, hsa-miR-670-5p, hsa-miR-671-5p, hsa-miR-6716-3p, hsa-miR-6716-5p, hsa-miR-6717-5p, hsa-miR-6722-3p, hsa-miR-6724-5p, hsa-miR-7-5p, hsa-miR-708-5p, hsa-miR-711, hsa-miR-718, hsa-miR-758-3p, hsa-miR-758-5p, hsa-miR-760, hsa-miR-762, hsa-miR-765,
hsa-miR-766-3p, hsa-miR-766-5p, hsa-miR-767-3p, hsa-miR-769-3p, hsa-miR-769-5p, hsa-miR-873-5p, hsa-miR-874-3p, hsa-miR-876-5p, hsa-miR-877-5p, hsa-miR-885-5p, hsa-miR-887-3p, hsa-miR-888-5p, hsa-miR-892a, hsa-miR-892b, hsa-miR-924, hsa-miR-92a-3p, hsa-miR-93-5p, hsa-miR-933, hsa-miR-936, hsa-miR-937-3p, hsa-miR-937-5p, hsa-miR-939-5p, hsa-miR-940, hsa-miR-96-5p, hsa-miR-98-3p,
hsa-miR-98-5p, hsa-miR-99a-5p, hsa-miR-99b-5p
